Organism: Homo sapiens
Source: Harmonizome dataset DGIdb Drug Targets 2026
Set type: drug
Association: protein-drug associations by data aggregation and curation
Measurement: association by data aggregation

Genes (8):
- ZNF335 (zinc finger protein 335)
- ABCA1 (ATP binding cassette subfamily A member 1)
- P2RY12 (purinergic receptor P2Y12)
- NTRK1 (neurotrophic receptor tyrosine kinase 1)
- CYP2B6 (cytochrome P450 family 2 subfamily B member 6)
- CYP3A5 (cytochrome P450 family 3 subfamily A member 5)
- CYP2C9 (cytochrome P450 family 2 subfamily C member 9)
- CYP2C19 (cytochrome P450 family 2 subfamily C member 19)

Set: PRASUGREL
Link: https://dgidb.org/results?searchType=drug&searchTerms=PRASUGREL
